microRNA set: GO0032228 regulation of synaptic transmission gabaergic
Species: Mus musculus
Database: miEAA, miRWalk GO mature

microRNAs (18):
mmu-miR-758-3p, mmu-miR-9-5p, mmu-miR-15a-5p, mmu-miR-324-3p, mmu-miR-34b-5p, mmu-miR-137-3p, mmu-miR-149-5p, mmu-miR-425-5p, mmu-miR-17-5p, mmu-let-7b-5p, mmu-miR-7b-5p, mmu-miR-103-3p, mmu-miR-301b-3p, mmu-miR-24-3p, mmu-miR-19b-3p, mmu-miR-541-5p, mmu-miR-223-3p, mmu-miR-128-3p
